Lymphocyte, Bone marrow, Acute Myeloid Leukemia
Homo sapiens, CellMarker 2.0

Cell Ontology: CL:0000542
Papers: Joint profiling of DNA and proteins in single cells to dissect genotype-phenotype associations in leukemia. Nature communications 2021 (PMID 33707421)
Tissue: Bone marrow
Condition: Acute Myeloid Leukemia

Marker genes (2):
- CD3: experiment (PMID 33707421)
- CD5 (CD5 molecule): experiment (PMID 33707421)
